Organism: Homo sapiens
Source: Harmonizome dataset HMDB Metabolites of Enzymes
Set type: metabolite
Association: protein-metabolite associations by manual literature curation
Measurement: association by literature curation

Genes (34):
- APOA1 (apolipoprotein A1)
- APOA4 (apolipoprotein A4)
- APOA5 (apolipoprotein A5)
- APOB (apolipoprotein B)
- APOC3 (apolipoprotein C3)
- APOE (apolipoprotein E)
- CD36 (CD36 molecule (CD36 blood group))
- CEL (carboxyl ester lipase)
- CES1 (carboxylesterase 1)
- CETP (cholesteryl ester transfer protein)
- CPT1A (carnitine palmitoyltransferase 1A)
- CPT1B (carnitine palmitoyltransferase 1B)
- CPT2 (carnitine palmitoyltransferase 2)
- DGAT1 (diacylglycerol O-acyltransferase 1)
- DGAT2 (diacylglycerol O-acyltransferase 2)
- LIPA (lipase A, lysosomal acid type)
- LIPC (lipase C, hepatic type)
- LIPE (lipase E, hormone sensitive type)
- LIPF (lipase F, gastric type)
- LIPG (lipase G, endothelial type)
- LPL (lipoprotein lipase)
- MGLL (monoglyceride lipase)
- MOGAT1 (monoacylglycerol O-acyltransferase 1)
- MOGAT2 (monoacylglycerol O-acyltransferase 2)
- MOGAT3 (monoacylglycerol O-acyltransferase 3)
- MTTP (microsomal triglyceride transfer protein)
- P4HB (prolyl 4-hydroxylase subunit beta)
- PLB1 (phospholipase B1)
- PNLIP (pancreatic lipase)
- PNLIPRP1 (pancreatic lipase related protein 1)
- PNLIPRP2 (pancreatic lipase related protein 2 (gene/pseudogene))
- PNPLA3 (patatin like domain 3, 1-acylglycerol-3-phosphate O-acyltransferase)
- PNPLA4 (patatin like domain 4, phospholipase and triacylglycerol lipase)
- SLC27A1 (solute carrier family 27 member 1)

Set: TG(20:4(8Z,11Z,14Z,17Z)/o-18:0/22:6(4Z,7Z,10Z,13Z,16Z,19Z))
Link: http://www.hmdb.ca/metabolites/HMDB55684
